Vasculitis in the skin
Homo sapiens, Human Phenotype Ontology gene annotations

A type of vasculitis (inflammation of blood vessel walls) that affects skeletal muscle tissue.

Identifier: HP:0200029
Synonyms: Cutaneous vasculitis
Parent terms: is a Vascular skin abnormality; is a Vasculitis by anatomical site
Child terms with annotated genes: Punctate vasculitis skin lesions (1)

Genes with this phenotype in their diseases (11):
- ARPC1B (actin related protein 2/3 complex subunit 1B): platelet abnormalities with eosinophilia and immune-mediated inflammatory disease (OMIM:617718, 1/3)
- C1QB (complement C1q B chain): C1q Deficiency 2 (OMIM:620321, 1/3)
- DNASE1 (deoxyribonuclease 1): systemic lupus erythematosus (OMIM:152700, 24/57)
- FCGR2A (Fc gamma receptor IIa): systemic lupus erythematosus (OMIM:152700, 24/57)
- FCGR2B (Fc gamma receptor IIb): systemic lupus erythematosus (OMIM:152700, 24/57)
- HCK (HCK proto-oncogene, Src family tyrosine kinase): autoinflammation with pulmonary and cutaneous vasculitis (OMIM:620296, 1/1)
- IL12RB1 (interleukin 12 receptor subunit beta 1): Mendelian susceptibility to mycobacterial diseases due to complete IL12RB1 deficiency (ORPHA:319552, very rare)
- PGM3 (phosphoglucomutase 3): PGM3-CDG (ORPHA:443811, frequent); immunodeficiency 23 (OMIM:615816)
- SYK (spleen associated tyrosine kinase): immunodeficiency 82 with systemic inflammation (OMIM:619381, 1/6)
- TBK1 (TANK binding kinase 1): autoinflammation with arthritis and vasculitis (OMIM:620880, 1/1)
- TREX1 (three prime repair exonuclease 1): retinal vasculopathy with cerebral leukoencephalopathy and systemic manifestations (OMIM:192315); systemic lupus erythematosus (OMIM:152700, 24/57)
